Organism: Homo sapiens
Source: Human Protein Atlas (part 1 of 2)

Genes (864):
- ABCA1: (cell type enhanced, 1038.2 nCPM)
- ABCG1: (cell type enhanced, 265.5 nCPM)
- ABCG2: (group enriched, 298.9 nCPM)
- ABI3: (cell type enhanced, 124.0 nCPM)
- ABRACL: (cell type enhanced, 469.7 nCPM)
- AC004556.3: (cell type enhanced, 28.7 nCPM)
- ACOD1: (cell type enriched, 54.9 nCPM)
- ACP2: (cell type enhanced, 139.4 nCPM)
- ACP5: (cell type enhanced, 251.7 nCPM)
- ACSM4: (group enriched, 5.5 nCPM)
- ACTR2: (cell type enhanced, 1096.6 nCPM)
- ACVRL1: (cell type enhanced, 83.0 nCPM)
- ADA2: (cell type enhanced, 338.2 nCPM)
- ADAMDEC1: (cell type enriched, 55.2 nCPM)
- ADAMTS2: (cell type enhanced, 236.8 nCPM)
- ADAP2 (ArfGAP with dual PH domains 2): (group enriched, 470.4 nCPM)
- ADGRE1 (adhesion G protein-coupled receptor E1): (cell type enhanced, 48.2 nCPM)
- ADGRE5 (adhesion G protein-coupled receptor E5): (cell type enhanced, 794.4 nCPM)
- ADISSP: (cell type enhanced, 205.3 nCPM)
- AGFG1: (cell type enhanced, 643.9 nCPM)
- AIF1 (allograft inflammatory factor 1): (group enriched, 2382.5 nCPM)
- AMDHD2: (cell type enhanced, 223.4 nCPM)
- AMPH: (cell type enhanced, 195.1 nCPM)
- ANKH: (cell type enhanced, 1154.9 nCPM)
- ANLN: (cell type enhanced, 259.4 nCPM)
- ANP32E: (cell type enhanced, 396.8 nCPM)
- AOAH: (cell type enhanced, 716.5 nCPM)
- AP1B1: (cell type enhanced, 304.7 nCPM)
- AP2M1: (cell type enhanced, 948.1 nCPM)
- AP2S1: (cell type enhanced, 1390.2 nCPM)
- APAF1 (apoptotic peptidase activating factor 1): (cell type enhanced, 161.0 nCPM)
- APOBEC3H: (cell type enhanced, 9.8 nCPM)
- ARAP1: (group enriched, 138.9 nCPM)
- ARHGAP11A: (cell type enhanced, 4.7 nCPM)
- ARHGAP19: (cell type enhanced, 2.8 nCPM)
- ARHGDIB: (cell type enhanced, 1168.4 nCPM)
- ARHGEF18: (cell type enhanced, 492.4 nCPM)
- ARID3A: (cell type enhanced, 240.3 nCPM)
- ARL11: (cell type enhanced, 45.4 nCPM)
- ARL4C: (cell type enhanced, 423.3 nCPM)
- ARPC1B: (cell type enhanced, 894.7 nCPM)
- ARRB2: (cell type enhanced, 396.4 nCPM)
- ASAH1: (cell type enhanced, 1315.6 nCPM)
- ASPM: (cell type enhanced, 382.4 nCPM)
- ATAD2: (cell type enhanced, 345.9 nCPM)
- ATAD5 (ATPase family AAA domain containing 5): (cell type enhanced, 155.8 nCPM)
- ATOX1 (antioxidant 1 copper chaperone): (cell type enhanced, 985.0 nCPM)
- ATP13A3: (cell type enhanced, 1057.1 nCPM)
- ATP1B3: (cell type enhanced, 1867.4 nCPM)
- ATP2B1: (cell type enhanced, 2191.5 nCPM)
- ATP6AP1: (cell type enhanced, 310.1 nCPM)
- ATP6AP2: (cell type enhanced, 1184.9 nCPM)
- ATP6V1F: (cell type enhanced, 1268.8 nCPM)
- ATP8B3: (cell type enhanced, 18.7 nCPM)
- ATP8B4: (cell type enhanced, 788.5 nCPM)
- AURKB: (cell type enhanced, 80.5 nCPM)
- AXL: (cell type enhanced, 591.4 nCPM)
- AZU1: (group enriched, 423.6 nCPM)
- BAX: (cell type enhanced, 333.2 nCPM)
- BID (BH3 interacting domain death agonist): (group enriched, 343.1 nCPM)
- BIN1: (cell type enhanced, 385.3 nCPM)
- BIRC5: (cell type enhanced, 135.3 nCPM)
- BIRC7: (cell type enhanced, 172.5 nCPM)
- BLM: (cell type enhanced, 130.4 nCPM)
- BLVRA: (cell type enhanced, 481.3 nCPM)
- BLVRB (biliverdin reductase B): (cell type enhanced, 2026.0 nCPM)
- BMF: (cell type enhanced, 46.1 nCPM)
- BMP2K: (cell type enhanced, 630.6 nCPM)
- BRCA2: (cell type enhanced, 186.9 nCPM)
- BRIP1: (cell type enhanced, 174.6 nCPM)
- BST1: (group enriched, 73.4 nCPM)
- BST2: (cell type enhanced, 528.3 nCPM)
- BTN3A3: (cell type enhanced, 40.0 nCPM)
- BUB1: (cell type enhanced, 109.1 nCPM)
- BUB1B: (cell type enhanced, 80.1 nCPM)
- C19orf38: (cell type enhanced, 104.3 nCPM)
- C1orf162: (cell type enhanced, 867.1 nCPM)
- C1orf54: (cell type enhanced, 324.9 nCPM)
- C1QA: (group enriched, 45.1 nCPM)
- C1QB: (cell type enriched, 7919.5 nCPM)
- C1QC: (cell type enriched, 3477.5 nCPM)
- C2: (cell type enhanced, 16.3 nCPM)
- C3AR1: (group enriched, 283.3 nCPM)
- C5AR1: (group enriched, 1285.2 nCPM)
- C5AR2: (group enriched, 149.6 nCPM)
- C6orf62 (chromosome 6 open reading frame 62): (cell type enhanced, 704.1 nCPM)
- C9orf72: (cell type enhanced, 528.2 nCPM)
- CALHM2: (cell type enhanced, 66.9 nCPM)
- CALHM6: (cell type enriched, 369.0 nCPM)
- CALM3: (cell type enhanced, 1222.1 nCPM)
- CALML4: (cell type enhanced, 11.3 nCPM)
- CAPG: (cell type enhanced, 508.0 nCPM)
- CARD16 (caspase recruitment domain family member 16): (cell type enhanced, 187.2 nCPM)
- CARD18: (cell type enhanced, 78.9 nCPM)
- CASP1: (cell type enhanced, 165.4 nCPM)
- CATSPER1: (cell type enhanced, 18.2 nCPM)
- CCL13 (C-C motif chemokine ligand 13): (cell type enriched, 109.2 nCPM)
- CCL18: (group enriched, 4.0 nCPM)
- CCL20: (cell type enhanced, 883.6 nCPM)
- CCL24: (cell type enhanced, 109.7 nCPM)
- CCL3: (cell type enhanced, 94.3 nCPM)
- CCL3L3: (group enriched, 8.8 nCPM)
- CCL4: (cell type enhanced, 100.9 nCPM)
- CCL4L2: (cell type enhanced, 30.9 nCPM)
- CCL7: (cell type enhanced, 7.1 nCPM)
- CCL8: (group enriched, 48.7 nCPM)
- CCNA2: (cell type enhanced, 143.7 nCPM)
- CCNF: (cell type enhanced, 66.8 nCPM)
- CCR1: (cell type enhanced, 282.9 nCPM)
- CCR2: (group enriched, 87.5 nCPM)
- CCR5: (group enriched, 15.2 nCPM)
- CCRL2: (group enriched, 116.2 nCPM)
- CD14: (cell type enriched, 6153.6 nCPM)
- CD163: (group enriched, 2041.6 nCPM)
- CD163L1: (group enriched, 218.0 nCPM)
- CD180: (cell type enhanced, 150.3 nCPM)
- CD1D: (group enriched, 53.8 nCPM)
- CD200R1: (cell type enhanced, 83.7 nCPM)
- CD207: (group enriched, 16.2 nCPM)
- CD209: (cell type enhanced, 2.7 nCPM)
- CD244: (cell type enhanced, 33.8 nCPM)
- CD276: (cell type enhanced, 132.2 nCPM)
- CD28: (group enriched, 112.8 nCPM)
- CD300A: (cell type enhanced, 149.0 nCPM)
- CD300C (CD300c molecule): (cell type enhanced, 36.8 nCPM)
- CD300E: (cell type enriched, 332.3 nCPM)
- CD300H: (group enriched, 4.5 nCPM)
- CD300LB: (group enriched, 54.3 nCPM)
- CD300LD: (cell type enhanced, 3.6 nCPM)
- CD300LF: (group enriched, 49.3 nCPM)
- CD302: (cell type enhanced, 431.5 nCPM)
- CD33 (CD33 molecule): (cell type enhanced, 195.8 nCPM)
- CD36: (cell type enhanced, 3461.3 nCPM)
- CD37: (cell type enhanced, 451.9 nCPM)
- CD4: (cell type enhanced, 558.6 nCPM)
- CD44: (cell type enhanced, 2581.0 nCPM)
- CD48: (cell type enhanced, 316.6 nCPM)
- CD53: (cell type enhanced, 537.5 nCPM)
- CD5L (CD5 molecule like): (cell type enriched, 1539.4 nCPM)
- CD68: (cell type enhanced, 280.8 nCPM)
- CD72: (cell type enhanced, 65.6 nCPM)
- CD74: (group enriched, 5932.6 nCPM)
- CD80: (group enriched, 23.2 nCPM)
- CD83: (cell type enhanced, 1090.5 nCPM)
- CD84: (cell type enhanced, 361.8 nCPM)
- CD86: (group enriched, 338.1 nCPM)
- CD93 (CD93 molecule): (group enriched, 260.9 nCPM)
- CD99 (CD99 molecule (Xg blood group)): (cell type enhanced, 1447.9 nCPM)
- CDC25C: (cell type enhanced, 58.8 nCPM)
- CDCA2: (cell type enhanced, 73.7 nCPM)
- CDCA5: (cell type enhanced, 59.4 nCPM)
- CDCA8: (cell type enhanced, 84.0 nCPM)
- CDH5: (group enriched, 101.5 nCPM)
- CDK1 (cyclin dependent kinase 1): (cell type enhanced, 159.0 nCPM)
- CEACAM4: (group enriched, 5.8 nCPM)
- CEBPA: (cell type enhanced, 113.5 nCPM)
- CELA1: (cell type enhanced, 12.3 nCPM)
- CENPA: (cell type enhanced, 68.5 nCPM)
- CENPE: (cell type enhanced, 280.9 nCPM)
- CENPF: (cell type enhanced, 507.8 nCPM)
- CENPI: (cell type enhanced, 62.3 nCPM)
- CENPK: (cell type enhanced, 135.6 nCPM)
- CEP128: (cell type enhanced, 314.1 nCPM)
- CEP55: (cell type enhanced, 149.7 nCPM)
- CES1: (cell type enhanced, 15.8 nCPM)
- CETP: (cell type enriched, 429.4 nCPM)
- CFP: (cell type enhanced, 8.5 nCPM)
- CGAS: (cell type enhanced, 109.8 nCPM)
- CHCHD6: (cell type enhanced, 387.6 nCPM)
- CHCHD7: (cell type enhanced, 313.6 nCPM)
- CHIT1: (group enriched, 146.0 nCPM)
- CHST15: (cell type enhanced, 350.4 nCPM)
- CIITA: (cell type enhanced, 199.0 nCPM)
- CIP2A: (cell type enhanced, 119.1 nCPM)
- CIT: (cell type enhanced, 203.0 nCPM)
- CKAP2: (cell type enhanced, 141.1 nCPM)
- CKAP2L: (cell type enhanced, 66.2 nCPM)
- CLEC12A: (group enriched, 234.0 nCPM)
- CLEC4A: (cell type enhanced, 6.5 nCPM)
- CLEC4F: (group enriched, 7.1 nCPM)
- CLEC5A: (group enriched, 42.4 nCPM)
- CLEC6A: (cell type enhanced, 3.4 nCPM)
- CLEC7A: (group enriched, 637.5 nCPM)
- CLIC2: (group enriched, 210.1 nCPM)
- CLSPN (claspin): (cell type enhanced, 186.8 nCPM)
- CLTA: (cell type enhanced, 1405.7 nCPM)
- CMKLR1: (group enriched, 233.7 nCPM)
- CMPK2: (cell type enhanced, 36.6 nCPM)
- CMTM3: (cell type enhanced, 130.9 nCPM)
- CNPY3: (cell type enhanced, 344.4 nCPM)
- CNTRL (centriolin): (cell type enhanced, 413.7 nCPM)
- COLEC12: (cell type enhanced, 863.2 nCPM)
- COLGALT1: (cell type enhanced, 120.5 nCPM)
- COQ2: (cell type enhanced, 148.6 nCPM)
- CORO1A: (cell type enhanced, 438.6 nCPM)
- CORO1B (coronin 1B): (cell type enhanced, 331.1 nCPM)
- COTL1: (cell type enhanced, 1347.0 nCPM)
- CPM: (cell type enhanced, 829.2 nCPM)
- CPVL: (cell type enhanced, 547.3 nCPM)
- CR1: (cell type enhanced, 411.0 nCPM)
- CREBL2: (cell type enhanced, 242.9 nCPM)
- CREG1: (cell type enhanced, 1210.4 nCPM)
- CRYBB1: (cell type enriched, 168.0 nCPM)
- CSF1R: (group enriched, 647.5 nCPM)
- CSF2RA: (group enriched, 349.2 nCPM)
- CSGALNACT2: (group enriched, 580.6 nCPM)
- CTSB: (cell type enriched, 1672.7 nCPM)
- CTSC: (cell type enhanced, 2040.8 nCPM)
- CTSL: (cell type enhanced, 1183.9 nCPM)
- CTSS: (cell type enhanced, 2998.9 nCPM)
- CTSZ: (cell type enhanced, 1473.3 nCPM)
- CXCL12: (cell type enhanced, 603.7 nCPM)
- CXCL3: (cell type enhanced, 1377.5 nCPM)
- CXCL5: (cell type enhanced, 102.3 nCPM)
- CXCL8 (C-X-C motif chemokine ligand 8): (cell type enhanced, 3941.4 nCPM)
- CXCL9: (group enriched, 25.8 nCPM)
- CYBA: (cell type enhanced, 2226.6 nCPM)
- CYBB: (cell type enhanced, 776.3 nCPM)
- CYRIA: (cell type enhanced, 818.3 nCPM)
- CYTH4: (cell type enhanced, 144.4 nCPM)
- DAB2: (cell type enhanced, 1695.9 nCPM)
- DCSTAMP: (cell type enhanced, 14.4 nCPM)
- DEF6: (cell type enhanced, 197.0 nCPM)
- DEPDC1: (cell type enhanced, 60.8 nCPM)
- DEPDC1B: (cell type enhanced, 118.2 nCPM)
- DHX34: (group enriched, 114.4 nCPM)
- DKK2: (cell type enhanced, 91.1 nCPM)
- DLEU7 (deleted in lymphocytic leukemia 7): (cell type enhanced, 98.4 nCPM)
- DLGAP3: (cell type enhanced, 21.6 nCPM)
- DLGAP5: (cell type enhanced, 161.5 nCPM)
- DMAC1: (cell type enhanced, 380.9 nCPM)
- DMXL2 (Dmx like 2): (cell type enhanced, 733.1 nCPM)
- DNA2 (DNA replication helicase/nuclease 2): (cell type enhanced, 63.6 nCPM)
- DNASE2: (cell type enhanced, 210.7 nCPM)
- DOCK2: (cell type enhanced, 644.4 nCPM)
- DOK1: (cell type enhanced, 63.4 nCPM)
- DOK2: (cell type enhanced, 202.0 nCPM)
- DPEP2: (cell type enhanced, 105.6 nCPM)
- DPYD: (cell type enhanced, 2567.4 nCPM)
- DTL: (cell type enhanced, 102.1 nCPM)
- DUSP6: (cell type enhanced, 380.1 nCPM)
- E2F8: (cell type enhanced, 66.8 nCPM)
- ECT2 (epithelial cell transforming 2): (cell type enhanced, 126.4 nCPM)
- EEIG2: (cell type enhanced, 252.0 nCPM)
- EGFL7: (cell type enhanced, 665.8 nCPM)
- ELANE: (group enriched, 552.5 nCPM)
- ELOVL3: (cell type enhanced, 4.9 nCPM)
- EMILIN2: (cell type enhanced, 571.1 nCPM)
- EMP3: (cell type enhanced, 816.5 nCPM)
- ENSG00000249240: (cell type enhanced, 154.7 nCPM)
- ENSG00000254979: (cell type enhanced, 8.0 nCPM)
- ENSG00000260272: (cell type enhanced, 5.1 nCPM)
- ENSG00000273154: (cell type enhanced, 1.0 nCPM)
- ENSG00000285446: (cell type enhanced, 12.5 nCPM)
- ENSG00000286235: (cell type enhanced, 3.5 nCPM)
- ENSG00000289690: (cell type enhanced, 13.7 nCPM)
- ENSG00000289692: (cell type enriched, 15.4 nCPM)
- ENSG00000289724: (cell type enhanced, 18.2 nCPM)
- ENSG00000289768: (group enriched, 129.2 nCPM)
- ENSG00000290318: (cell type enhanced, 6.1 nCPM)
- EPB41L3: (cell type enhanced, 600.8 nCPM)
- EPOR: (cell type enhanced, 103.5 nCPM)
- EPX: (cell type enhanced, 5.0 nCPM)
- EREG: (cell type enhanced, 3369.3 nCPM)
- ETV3L: (cell type enhanced, 2.5 nCPM)
- ETV5: (cell type enhanced, 219.3 nCPM)
- EVI2B: (group enriched, 470.4 nCPM)
- EXO1: (cell type enhanced, 40.7 nCPM)
- EXT1: (cell type enhanced, 2691.4 nCPM)
- F13A1: (group enriched, 3096.2 nCPM)
- FAM111A: (cell type enhanced, 236.3 nCPM)
- FAM20A: (cell type enhanced, 486.4 nCPM)
- FANCB: (cell type enhanced, 59.5 nCPM)
- FANCD2: (cell type enhanced, 72.8 nCPM)
- FANCI: (group enriched, 136.5 nCPM)
- FBXO43: (cell type enhanced, 12.2 nCPM)
- FBXO5: (cell type enhanced, 90.0 nCPM)
- FCAR: (group enriched, 6.7 nCPM)
- FCER1G: (cell type enhanced, 2845.3 nCPM)
- FCGR1A: (cell type enhanced, 350.0 nCPM)
- FCGR2B: (cell type enhanced, 116.7 nCPM)
- FCGR2C: (group enriched, 28.6 nCPM)
- FCGR3A: (cell type enriched, 1731.1 nCPM)
- FCGRT: (cell type enhanced, 2332.4 nCPM)
- FCN1: (group enriched, 1136.9 nCPM)
- FCN2: (group enriched, 53.3 nCPM)
- FES: (cell type enhanced, 102.5 nCPM)
- FEZ1: (cell type enhanced, 209.6 nCPM)
- FFAR3: (cell type enhanced, 4.9 nCPM)
- FGD2: (group enriched, 221.4 nCPM)
- FGL2: (group enriched, 591.4 nCPM)
- FGR: (group enriched, 408.3 nCPM)
- FLT3: (cell type enhanced, 515.2 nCPM)
- FLVCR2: (cell type enhanced, 191.7 nCPM)
- FMN1: (cell type enhanced, 547.7 nCPM)
- FNIP2: (cell type enhanced, 610.2 nCPM)
- FOLR2: (cell type enriched, 2520.8 nCPM)
- FOXM1: (cell type enhanced, 62.4 nCPM)
- FPR3: (group enriched, 236.0 nCPM)
- FRMD4B: (cell type enhanced, 1370.3 nCPM)
- FSCN1: (cell type enhanced, 666.5 nCPM)
- FTL: (cell type enriched, 144496.8 nCPM)
- FUCA1: (cell type enhanced, 250.1 nCPM)
- FUOM: (cell type enhanced, 214.1 nCPM)
- FYB1: (cell type enhanced, 865.0 nCPM)
- GAA: (cell type enhanced, 163.0 nCPM)
- GAB2: (cell type enhanced, 1008.5 nCPM)
- GABRA3: (cell type enhanced, 98.4 nCPM)
- GAPT: (cell type enhanced, 97.5 nCPM)
- GAS2L3: (cell type enhanced, 104.3 nCPM)
- GAS7: (cell type enhanced, 603.5 nCPM)
- GASK1B: (cell type enhanced, 193.0 nCPM)
- GBP5: (group enriched, 45.1 nCPM)
- GCH1: (cell type enhanced, 410.4 nCPM)
- GGTA1: (cell type enhanced, 543.5 nCPM)
- GIMAP2: (cell type enhanced, 202.9 nCPM)
- GIMAP4: (cell type enhanced, 276.7 nCPM)
- GIMAP5: (cell type enhanced, 7.2 nCPM)
- GIMAP6: (group enriched, 120.9 nCPM)
- GIMAP7: (group enriched, 137.3 nCPM)
- GIMAP8: (group enriched, 145.5 nCPM)
- GINS1: (cell type enhanced, 47.6 nCPM)
- GINS4: (cell type enhanced, 26.2 nCPM)
- GLIPR1: (cell type enhanced, 390.2 nCPM)
- GLIPR2 (GLI pathogenesis related 2): (cell type enhanced, 284.7 nCPM)
- GLMP: (cell type enhanced, 334.9 nCPM)
- GMFG: (cell type enhanced, 741.5 nCPM)
- GNAI2: (cell type enhanced, 676.1 nCPM)
- GNPDA1: (cell type enhanced, 203.3 nCPM)
- GNS (glucosamine (N-acetyl)-6-sulfatase): (cell type enhanced, 391.5 nCPM)
- GPBAR1 (G protein-coupled bile acid receptor 1): (group enriched, 60.5 nCPM)
- GPCPD1: (cell type enhanced, 1140.7 nCPM)
- GPNMB: (cell type enhanced, 547.5 nCPM)
- GPR12: (cell type enhanced, 41.3 nCPM)
- GPR132: (cell type enhanced, 252.6 nCPM)
- GPR137B: (cell type enhanced, 265.5 nCPM)
- GPR141: (cell type enhanced, 4.2 nCPM)
- GPR150: (cell type enhanced, 6.4 nCPM)
- GPR183: (cell type enhanced, 811.1 nCPM)
- GPR20: (group enriched, 2.6 nCPM)
- GPR34: (group enriched, 516.9 nCPM)
- GPR42: (cell type enhanced, 3.6 nCPM)
- GPR65: (cell type enhanced, 168.1 nCPM)
- GPR68: (cell type enhanced, 47.3 nCPM)
- GPR82: (cell type enhanced, 63.5 nCPM)
- GPR84: (group enriched, 35.6 nCPM)
- GPR85: (group enriched, 88.0 nCPM)
- GRAP: (cell type enhanced, 18.2 nCPM)
- GRB2 (growth factor receptor bound protein 2): (cell type enhanced, 836.3 nCPM)
- GRIN2C: (cell type enhanced, 42.5 nCPM)
- GRK2: (cell type enhanced, 169.5 nCPM)
- GRN: (cell type enhanced, 1058.7 nCPM)
- GSDMA: (cell type enhanced, 17.4 nCPM)
- GTSE1: (cell type enhanced, 158.1 nCPM)
- GYPC: (cell type enhanced, 948.9 nCPM)
- H1-3: (cell type enhanced, 380.9 nCPM)
- H1-4: (cell type enhanced, 251.1 nCPM)
- H1-5: (group enriched, 315.7 nCPM)
- H2AC11: (cell type enhanced, 99.7 nCPM)
- H2AC12: (cell type enhanced, 81.1 nCPM)
- H2AC13: (group enriched, 41.3 nCPM)
- H2AC14 (H2A clustered histone 14): (group enriched, 193.4 nCPM)
- H2AC15: (cell type enhanced, 33.9 nCPM)
- H2AC16: (group enriched, 139.6 nCPM)
- H2AC17 (H2A clustered histone 17): (group enriched, 170.4 nCPM)
- H2AC20: (cell type enhanced, 209.0 nCPM)
- H2AC21: (cell type enhanced, 33.5 nCPM)
- H2AC4: (cell type enhanced, 24.5 nCPM)
- H2BC10: (cell type enhanced, 17.4 nCPM)
- H2BC12: (cell type enhanced, 25.5 nCPM)
- H2BC13: (group enriched, 21.1 nCPM)
- H2BC14: (group enriched, 14.8 nCPM)
- H2BC17 (H2B clustered histone 17): (cell type enhanced, 20.6 nCPM)
- H2BC3: (group enriched, 29.7 nCPM)
- H2BC7 (H2B clustered histone 7): (cell type enhanced, 61.3 nCPM)
- H2BC9: (cell type enhanced, 52.1 nCPM)
- H3C11: (group enriched, 18.6 nCPM)
- H3C13: (cell type enhanced, 3.5 nCPM)
- H3C2: (cell type enhanced, 290.2 nCPM)
- H3C3: (cell type enhanced, 36.4 nCPM)
- H3C7: (group enriched, 55.0 nCPM)
- H3C8: (group enriched, 71.7 nCPM)
- H4C1: (cell type enhanced, 17.2 nCPM)
- H4C13: (group enriched, 7.0 nCPM)
- H4C2 (H4 clustered histone 2): (cell type enhanced, 11.8 nCPM)
- H4C3: (cell type enhanced, 2139.6 nCPM)
- H4C4: (group enriched, 32.6 nCPM)
- H4C5: (cell type enhanced, 73.7 nCPM)
- H4C6: (cell type enhanced, 17.0 nCPM)
- H4C9: (cell type enhanced, 22.5 nCPM)
- HAGHL: (cell type enhanced, 66.8 nCPM)
- HAVCR2 (hepatitis A virus cellular receptor 2): (cell type enhanced, 197.0 nCPM)
- HCK: (cell type enhanced, 572.5 nCPM)
- HCLS1: (group enriched, 1301.6 nCPM)
- HCST: (cell type enhanced, 855.7 nCPM)
- HFE: (cell type enhanced, 74.8 nCPM)
- HGF: (cell type enhanced, 114.2 nCPM)
- HHEX: (cell type enhanced, 139.0 nCPM)
- HJURP: (cell type enhanced, 65.5 nCPM)
- HK3: (group enriched, 82.0 nCPM)
- HLA-DMA: (cell type enhanced, 263.7 nCPM)
- HLA-DMB: (cell type enhanced, 54.8 nCPM)
- HLA-DPB1 (major histocompatibility complex, class II, DP beta 1): (group enriched, 1637.8 nCPM)
- HLA-DQA1: (group enriched, 593.4 nCPM)
- HLA-DQB1: (cell type enhanced, 346.8 nCPM)
- HLA-DQB2: (group enriched, 5.8 nCPM)
- HLA-DRB1 (major histocompatibility complex, class II, DR beta 1): (cell type enhanced, 1240.7 nCPM)
- HLA-DRB5: (cell type enhanced, 284.1 nCPM)
- HLX: (cell type enhanced, 62.8 nCPM)
- HMGB2: (cell type enhanced, 1546.1 nCPM)
- HMMR (hyaluronan mediated motility receptor): (cell type enhanced, 155.5 nCPM)
- HMOX1: (cell type enhanced, 2741.6 nCPM)
- HNMT: (cell type enhanced, 482.7 nCPM)
- HOXB5: (cell type enhanced, 1.0 nCPM)
- HPGDS: (group enriched, 1753.4 nCPM)
- HRH2: (cell type enhanced, 130.0 nCPM)
- HS3ST2: (group enriched, 251.9 nCPM)
- HSD17B14: (cell type enhanced, 294.8 nCPM)
- HSF4: (cell type enhanced, 54.3 nCPM)
- HTR7: (group enriched, 30.1 nCPM)
- ICAM1: (cell type enhanced, 568.2 nCPM)
- IFI30: (group enriched, 26.6 nCPM)
- IGF2BP1: (cell type enhanced, 16.2 nCPM)
- IGF2BP3: (cell type enhanced, 186.9 nCPM)
- IGFBP4: (cell type enhanced, 626.1 nCPM)
- IGFBPL1: (cell type enhanced, 15.8 nCPM)
- IGFL3: (cell type enhanced, 2.0 nCPM)
- IGSF21: (group enriched, 119.8 nCPM)
- IGSF6 (immunoglobulin superfamily member 6): (group enriched, 230.6 nCPM)
- IL10: (cell type enriched, 257.9 nCPM)
- IL10RA (interleukin 10 receptor subunit alpha): (cell type enhanced, 342.3 nCPM)
- IL17RA: (cell type enhanced, 390.3 nCPM)
- IL1A: (cell type enhanced, 154.7 nCPM)
- IL1B: (cell type enhanced, 4378.2 nCPM)
- IL22RA2: (cell type enhanced, 2.3 nCPM)
- IL2RA: (group enriched, 51.3 nCPM)
- IL31RA: (cell type enhanced, 24.8 nCPM)
- INCENP: (cell type enhanced, 79.6 nCPM)

Gene class: Elevated expression in Mononuclear phagocytes (cell type group)
